Gene list: Glycogen storage disease due to liver and muscle phosphorylase kinase deficiency ORPHA:79240
Species: Homo sapiens
Database: Enrichr library Orphanet Augmented 2021
Set type: genes associated with a disease
Resource: http://www.orphadata.org/

Genes (101):
SCRN3, TRAPPC11, DPP8, TBC1D5, PJA2, EXOC4, ROCK2, RHOT1, SLC30A9, WDR11, COG6, VEZT, PCM1, LRBA, EPS15, VPS13C, ZMYM4, KIAA0232, DENND4C, ERBIN, USP47, CHD9, PHKB, RABGAP1, UBR3,
BKGD, OPA1, HIBCH, AKAP9, DCAF6, USP33, KIDINS220, ARFGEF1, PCCA, WWP1, TBCK, ITFG1, COG5, VPS54, DYM, CLCN3, GOLM2, HIPK3, SLMAP, UTP14C, RC3H2, VPS41, UBR1, FBXL4, POLK,
NBAS, BLTP1, TLK1, SPG11, NDUFS1, KRIT1, SENP6, YTHDC2, NHLRC2, TRIP11, SCP2, SCFD1, EEA1, SCYL2, HECTD1, RCOR3, ZNF280D, MKLN1, IBTK, SKIC3, NEK1, SECISBP2L, STAU2, PPIP5K2, ZYG11B,
NEMF, PCMTD1, USO1, VPS13B, CUL5, VPS13D, DBT, USP25, ATE1, ICE2, ZNF106, PIGN, CARF, VWA8, DMXL1, ZMYM2, USP34, NBR1, BRD10, VPS8, SNX13, ATOSA, APPL1, STRN3, MAN1A2,
VPS35
